Organism: Homo sapiens
Source: miEAA, NPInter precursor

microRNAs (1):
hsa-mir-181d

microRNA set: TCEB1P19
